Organism: Homo sapiens
Source: ChEA3 tissue library, muscle
Content: genes co-expressed with the factor in samples of this tissue

Co-expressed genes (300):
MPHOSPH9, CEP97, ZNF644, RBM12B, LCOR, VPS54, USP37, ATAD2B, ZNF292, PHIP, ARID2, ERCC6L2, TMEM161B, ZNF776, ZNF606, FAM135A, ZNF529, ZFP30, FANCM, ZBTB37, GAN, EPB41L5, ZNF254, INTS2, PGGT1B,
PPP6R3, PHF3, MGA, CEP295, CEP192, ZNF614, POU2F1, ARHGAP5, MRPL42, BRWD1, MALT1, ZFYVE16, ALMS1, TAOK1, RLF, DMXL1, GAPVD1, TTBK2, LMBR1, ZNF121, HACE1, ZNF197, PTBP2, LRIG2, TRIM33,
ARIH1, CTDSPL2, PAPOLG, TET2, RP11-1023L17.1, RP11-33B1.1, ZBTB10, ZMYM4, PIK3C3, ZNF154, ZMYM2, DCP2, ZNF451, CCNT1, RO60, DICER1, NAA25, KIAA1958, ZNF543, ZNF649, ZNF518A, NPAT, ZNF148, ZNF808, RICTOR,
ZNF573, CPLANE1, SCAI, ATF7IP, KIF27, ZNF638, LRBA, ZDBF2, BAZ2B, SLK, BARD1, ZNF678, GPATCH2L, ZNF639, ZC3H14, AFG2A, ZBTB35, USP34, PIAS2, MLLT10, ZZZ3, SCAF11, BMPR1A, ZNF124, BDP1,
ZNF417, DENND6A, ZNF81, ZNF525, ALG10B, NHLRC2, LTN1, STRBP, EDRF1, ANGEL2, DZIP3, HEATR5B, SUZ12P1, BPTF, ZNF510, CHML, RAPGEF6, RBAK, TLK2, AGO3, GDAP2, MAPKAPK5, ZFP14, SUGT1, RANBP2,
ATRX, LONP2, ANKRD26, KDM5A, LNPK, PEX1, KANSL1L, ARFGEF1, SHPRH, DDX6, SSBP2, TOR1AIP2, ZNF44, SBNO1, STRN, RSBN1, PPP4R2, WAPL, ZDHHC21, HMBOX1, BIRC6, TOGARAM1, ZGRF1, MTX3, SENP6,
NF1, CENPC, SMAD2, LNPEP, DOP1A, MYO9A, ZNF33B, ICE2, HELZ, ZNF714, RP3-449O17.1, ZNF141, WDR89, SCLT1, ZNF431, CREB1, MKLN1, RP11-9J18.1, ANKRD17, LINS1, SEPSECS, LARP4, NIPBL, HYCC2, EYA3,
ACVR2B, ZNF264, CHD9, ATF2, CRLF3, ANKRD36, USP3, PIKFYVE, CHD7, RANBP17, SENP5, FBXO38, RSBN1L, ZNF805, PDS5B, LRP6, ANKRD36B, REST, ZNF611, CACUL1, HDAC9, EPB41L4A, SYDE2, RTTN, PIAS1,
INTS6, ZNF782, WDR33, USP9X, ZNF43, LRRC37A15P, XRN1, ZNF280D, SUDS3, RFX3, BRAF, ZNF484, TUNAR, ERBB4, TRDMT1, TNKS, CEP128, DCAF16, PCNX4, CCNT2, MCM9, ABRAXAS1, PANK3, CNOT2, ZNF780B,
SETD2, ZNF548, POLK, ZNF426, SMAD4, CCDC66, MTHFD2L, PTAR1, ZNF850, ZRANB3, OTULIN, ZNF546, SWT1, SPAST, PARGP1, RBM15, MED13, TMEM106B, FZD3, RBM27, SNX13, TAS2R30, SENP7, CLOCK, VCPIP1,
N4BP2, CEP44, RP11-453N18.1, ESCO1, MLH3, NSD3, PRDM5, MDM4, EMSY, PCCA, ZNF660, WDR49, SPG11, NEK4, ZNF8, FPGT-TNNI3K, ZNF765, SPATA7, MIER3, S100PBP, DENND4C, IFT81, PBRM1, PHF20L1, CARF,
SLC60A2, ZNF84, RSF1, MBD5, TYW5, MAGI3, QSER1, SCAF8, ZNF701, RALGAPA1, TRPM7, PHC3, PCF11, RRP8, ITCH, USP45, ZNF28, ZNF382, LEMD3, ZFAND4, NUFIP2, FBXL20, RASGRP1, PEX13, NUP155

Transcription factor: LCORL (ligand dependent nuclear receptor corepressor like)
